Organism: Homo sapiens
Source: miEAA, GO Annotations indirect mature

microRNAs (32):
hsa-miR-15b-5p, hsa-miR-192-5p, hsa-miR-34a-5p, hsa-miR-492, hsa-miR-4284, hsa-miR-409-3p, hsa-miR-423-5p, hsa-miR-21-5p, hsa-miR-181a-5p, hsa-miR-10b-5p, hsa-miR-6511a-3p, hsa-miR-29b-3p, hsa-miR-215-5p, hsa-miR-10a-5p, hsa-let-7g-5p, hsa-miR-16-5p, hsa-miR-125a-5p, hsa-miR-296-3p, hsa-miR-4705, hsa-miR-24-3p, hsa-miR-103b, hsa-miR-455-3p, hsa-miR-125b-5p, hsa-miR-6511b-3p, hsa-miR-155-5p,
hsa-miR-26b-5p, hsa-miR-615-3p, hsa-miR-15a-5p, hsa-miR-27a-3p, hsa-miR-320a-3p, hsa-miR-3614-3p, hsa-miR-124-3p

microRNA set: positive regulation of smooth muscle cell apoptotic process (GO:0034393)
